Organism: Homo sapiens
Source: Enrichr library PFOCR Pathways 2023
Set type: genes read from a pathway figure of a published paper
Resource: https://pfocr.wikipathways.org/

Genes (13):
- AXIN2 (axin 2)
- EGF (epidermal growth factor)
- EGFR (epidermal growth factor receptor)
- EIF4E (eukaryotic translation initiation factor 4E)
- FOSL1 (FOS like 1, AP-1 transcription factor subunit)
- HGF (hepatocyte growth factor)
- JUN (Jun proto-oncogene, AP-1 transcription factor subunit)
- LRP5 (LDL receptor related protein 5)
- LRP6 (LDL receptor related protein 6)
- RHEB (Ras homolog, mTORC1 binding)
- RPS6 (ribosomal protein S6)
- TSC2 (TSC complex subunit 2)
- WEE1 (WEE1 G2 checkpoint kinase)

Gene set: PMC7493230 F4
Study: PMC7493230
